GO term: post-Golgi vesicle-mediated transport
Species: Candida albicans SC5314
Database: Gene Ontology annotations
Description: The directed movement of substances from the Golgi to other parts of the cell, including organelles and the plasma membrane, mediated by small transport vesicles.
Identifier: GO:0006892
Synonyms: post-Golgi transport
Parent terms: is a Golgi vesicle transport
Child terms with annotated genes: Golgi to plasma membrane transport (22); Golgi to endosome transport (7); Golgi to vacuole transport (15)
Aspect: biological process
Evidence codes: IBA biological aspect of ancestor; IGI genetic interaction

Genes annotated directly (4):
- CAALFM_CR07470WA (guanine nucleotide exchange factor): involved in, IBA
- DNF3: involved in, IBA
- DRS2: involved in, IBA
- SEC14 (phosphatidylinositol/phosphatidylcholine transfer protein): acts upstream of or within, IGI with SGD:S000004684 PMID:8896277 | involved in, IBA

Further genes annotated to more specific terms (38):
CHS5, ARL3, SEC5, PEP1, SEC8, CAALFM_C200490WA, VTI1, APM4, CHC1, VPS54, APM1, SEC15, SEC10, PIKA, EXO84, SEC3, SYS1, CAALFM_C600430CA, BUD7, SRO77, PEP12, PIKALPHA, SFH5, ENT3, DOP1,
VPS52, APL5, SEC4, CHS6, CAALFM_C202000WA, APS3, SEC18, APL4, RGD1, RCY1, GGA2, VAM3, GEA2
